# negative regulation of Arp2/3 complex-mediated actin nucleation

Organism: Homo sapiens
Source: Gene Ontology annotations
Aspect: biological process
Evidence codes: IBA biological aspect of ancestor; IDA direct assay; IEA electronic annotation; IMP mutant phenotype; ISS sequence or structural similarity

Any process that stops, prevents, or reduces the frequency, rate or extent of actin nucleation mediated by the Arp2/3 complex and interacting proteins.

Genes annotated directly (7):
- CORO1B (coronin 1B): involved in, IDA PMID:17350576; IDA PMID:18775315
- CTNNA2 (catenin alpha 2): involved in, IMP PMID:30013181
- DNAI3 (dynein axonemal intermediate chain 3): involved in, IMP PMID:32128961
- GMFB (glia maturation factor beta): involved in, IBA
- GMFG (glia maturation factor gamma): involved in, IBA
- HIP1R (huntingtin interacting protein 1 related): involved in, IEA
- PICK1 (protein interacting with PRKCA 1): involved in, ISS

Identifier: GO:0034316
Parent terms: is a regulation of Arp2/3 complex-mediated actin nucleation; is a negative regulation of actin nucleation
Regulates: negatively regulates Arp2/3 complex-mediated actin nucleation
